# mitochondrial transport

Organism: Homo sapiens
Source: Harmonizome dataset GO Biological Process Annotations 2015
Set type: biological process

Transport of substances into, out of or within a mitochondrion. (Gene Ontology, GO_0006839)

Genes (114):
- SLC25A6 (solute carrier family 25 member 6)
- MT-ATP6 (mitochondrially encoded ATP synthase 6)
- ATP5F1B (ATP synthase F1 subunit beta)
- HSP90AA1 (heat shock protein 90 alpha family class A member 1)
- GRPEL2 (GrpE like 2, mitochondrial)
- SLC25A13 (solute carrier family 25 member 13)
- YWHAZ (tyrosine 3-monooxygenase/tryptophan 5-monooxygenase activation protein zeta)
- CPT1B (carnitine palmitoyltransferase 1B)
- TIMM50 (translocase of inner mitochondrial membrane 50)
- SLC25A20 (solute carrier family 25 member 20)
- SLC25A10 (solute carrier family 25 member 10)
- SLC25A33 (solute carrier family 25 member 33)
- FIS1 (fission, mitochondrial 1)
- TIMM8A (translocase of inner mitochondrial membrane 8A)
- TOMM5 (translocase of outer mitochondrial membrane 5)
- ATP5PD (ATP synthase peripheral stalk subunit d)
- SLC25A14 (solute carrier family 25 member 14)
- MPC1 (mitochondrial pyruvate carrier 1)
- MGARP (mitochondria localized glutamic acid rich protein)
- TIMM22 (translocase of inner mitochondrial membrane 22)
- SLC25A24 (solute carrier family 25 member 24)
- ATP5MF (ATP synthase membrane subunit f)
- TIMM10 (translocase of inner mitochondrial membrane 10)
- PNPT1 (polyribonucleotide nucleotidyltransferase 1)
- TIMM9 (translocase of inner mitochondrial membrane 9)
- MTERF4 (mitochondrial transcription termination factor 4)
- DNAJC19 (DnaJ heat shock protein family (Hsp40) member C19)
- PMPCB (peptidase, mitochondrial processing subunit beta)
- TOMM20 (translocase of outer mitochondrial membrane 20)
- BID (BH3 interacting domain death agonist)
- GFER (growth factor, augmenter of liver regeneration)
- TOMM22 (translocase of outer mitochondrial membrane 22)
- PRKAA2 (protein kinase AMP-activated catalytic subunit alpha 2)
- MCU (mitochondrial calcium uniporter)
- SLC25A12 (solute carrier family 25 member 12)
- GDAP1 (ganglioside induced differentiation associated protein 1)
- TSPO (translocator protein)
- SLC25A15 (solute carrier family 25 member 15)
- SLC25A32 (solute carrier family 25 member 32)
- SAMM50 (SAMM50 sorting and assembly machinery component)
- TIMM17A (translocase of inner mitochondrial membrane 17A)
- TIMM8B (translocase of inner mitochondrial membrane 8 homolog B)
- ATP5MG (ATP synthase membrane subunit g)
- MTX2 (metaxin 2)
- DNLZ (DNL-type zinc finger)
- SLC25A37 (solute carrier family 25 member 37)
- SLC25A30 (solute carrier family 25 member 30)
- ATP5F1D (ATP synthase F1 subunit delta)
- ACACB (acetyl-CoA carboxylase beta)
- GPD1 (glycerol-3-phosphate dehydrogenase 1)
- TIMM44 (translocase of inner mitochondrial membrane 44)
- TIMM17B (translocase of inner mitochondrial membrane 17B)
- TIMM10B (translocase of inner mitochondrial membrane 10B)
- ATP5PO (ATP synthase peripheral stalk subunit OSCP)
- PRKAG2 (protein kinase AMP-activated non-catalytic subunit gamma 2)
- CPT2 (carnitine palmitoyltransferase 2)
- TOMM70 (translocase of outer mitochondrial membrane 70)
- UCP2 (uncoupling protein 2)
- ACACA (acetyl-CoA carboxylase alpha)
- MPC2 (mitochondrial pyruvate carrier 2)
- ATP5PF (ATP synthase peripheral stalk subunit F6)
- PSEN1 (presenilin 1)
- MPC1L (mitochondrial pyruvate carrier 1 like)
- TIMM23 (translocase of inner mitochondrial membrane 23)
- MFN2 (mitofusin 2)
- TOMM7 (translocase of outer mitochondrial membrane 7)
- PMPCA (peptidase, mitochondrial processing subunit alpha)
- SLC8B1 (solute carrier family 8 member B1)
- MTX1 (metaxin 1)
- CPT1A (carnitine palmitoyltransferase 1A)
- ATP5F1A (ATP synthase F1 subunit alpha)
- ATP5PB (ATP synthase peripheral stalk-membrane subunit b)
- PDE2A (phosphodiesterase 2A)
- FBXO7 (F-box protein 7)
- ATP5F1C (ATP synthase F1 subunit gamma)
- ATP5MC3 (ATP synthase membrane subunit c locus 3)
- GRPEL1 (GrpE like 1, mitochondrial)
- STOML2 (stomatin like 2)
- TOMM40 (translocase of outer mitochondrial membrane 40)
- NPTX1 (neuronal pentraxin 1)
- TOMM34 (translocase of outer mitochondrial membrane 34)
- MCUR1 (mitochondrial calcium uniporter regulator 1)
- MICU2 (mitochondrial calcium uptake 2)
- HSPA9 (heat shock protein family A (Hsp70) member 9)
- ATP5MC2 (ATP synthase membrane subunit c locus 2)
- BHLHA15 (basic helix-loop-helix family member a15)
- NDUFA13 (NADH:ubiquinone oxidoreductase subunit A13)
- TIMM21 (translocase of inner mitochondrial membrane 21)
- TST (thiosulfate sulfurtransferase)
- AIP (AHR interacting HSP90 co-chaperone)
- MICU1 (mitochondrial calcium uptake 1)
- TIMM13 (translocase of inner mitochondrial membrane 13)
- MTX3 (metaxin 3)
- CHCHD4 (coiled-coil-helix-coiled-coil-helix domain containing 4)
- SMDT1 (single-pass membrane protein with aspartate rich tail 1)
- MT-ATP8 (mitochondrially encoded ATP synthase 8)
- PAM16 (presequence translocase associated motor 16)
- UCP1 (uncoupling protein 1)
- PRKAB2 (protein kinase AMP-activated non-catalytic subunit beta 2)
- KIFBP (kinesin family binding protein)
- MAPK9 (mitogen-activated protein kinase 9)
- MRPL18 (mitochondrial ribosomal protein L18)
- MCUB (mitochondrial calcium uniporter dominant negative subunit beta)
- UCP3 (uncoupling protein 3)
- ATP5F1E (ATP synthase F1 subunit epsilon)
- TRNT1 (tRNA nucleotidyl transferase 1)
- ATP5MC1 (ATP synthase membrane subunit c locus 1)
- FLVCR1 (FLVCR choline and heme transporter 1)
- MFF (mitochondrial fission factor)
- STARD3 (StAR related lipid transfer domain containing 3)
- ATP5ME (ATP synthase membrane subunit e)
- DMAC2L (distal membrane arm assembly component 2 like)
- TOMM6 (translocase of outer mitochondrial membrane 6)
- HSPA4 (heat shock protein family A (Hsp70) member 4)

Link: http://amigo.geneontology.org/amigo/term/GO:0006839
